Gene list: mnk
Species: Homo sapiens
Database: Harmonizome dataset GeneRIF Biological Term Annotations
Set type: biological term
Association: gene-biological term associations from literature-supported statements describing functions of genes
Measurement: association by literature curation

Genes (17):
- AKT1 (AKT serine/threonine kinase 1)
- ATP7A (ATPase copper transporting alpha)
- ATP7B (ATPase copper transporting beta)
- EIF4E (eukaryotic translation initiation factor 4E)
- EIF4G1 (eukaryotic translation initiation factor 4 gamma 1)
- GNE (glucosamine (UDP-N-acetyl)-2-epimerase/N-acetylmannosamine kinase)
- IFNA1 (interferon alpha 1)
- IFNA2 (interferon alpha 2)
- IFNB1 (interferon beta 1)
- MAPK3 (mitogen-activated protein kinase 3)
- MKNK1 (MAPK interacting serine/threonine kinase 1)
- MKNK2 (MAPK interacting serine/threonine kinase 2)
- MTOR (mechanistic target of rapamycin kinase)
- NAGK (N-acetylglucosamine kinase)
- RAB5A (RAB5A, member RAS oncogene family)
- RAB7A (RAB7A, member RAS oncogene family)
- SRPK1 (SRSF protein kinase 1)
